Organism: Homo sapiens
Source: Harmonizome dataset GO Molecular Function Annotations 2023
Set type: molecular function
Association: gene-molecular function associations from curated gene annotations
Measurement: association by literature curation

Genes (227):
ADSS1, ADSS2, AGAP2, ANXA6, ARF1, ARF3, ARF4, ARF5, ARF6, ARFIP2, ARFRP1, ARHGEF5, ARL1, ARL11, ARL14, ARL17A, ARL2, ARL3, ARL4A, ARL4C, ARL4D, ARL5A, ARL5B, ARL5C, ARL6,
ARL8A, ARL8B, ATL1, ATL2, ATL3, BMS1, CDC42, CNGA1, CNGA2, CNGA3, CNGA4, CNGB1, CNGB3, DIRAS1, DIRAS2, DIRAS3, DNM2, DRG1, DRG2, DYNC1LI1, EEF1A1, EIF2B2, ERAS, GBP1, GBP2,
GBP3, GBP4, GBP5, GBP6, GBP7, GCH1, GEM, GIMAP7, GLUD1, GLUD2, GNA11, GNA14, GNA15, GNAI1, GNAI3, GNAQ, GNAT1, GNAT2, GNL1, GNL2, GNL3, GTPBP10, GTPBP4, HRAS, IFT27,
INSR, KRAS, LANCL2, LOC107984156, LRRK2, LSG1, MFHAS1, MIEF1, MMAA, MPPED2, MRAS, MTG2, MX2, NME1, NME2, NMUR2, NOA1, NRAS, PCK1, PDE10A, PDE11A, PDE2A, PDE5A, PIP4K2B, RAB10,
RAB11A, RAB11B, RAB12, RAB13, RAB14, RAB17, RAB18, RAB1B, RAB21, RAB22A, RAB25, RAB26, RAB27A, RAB27B, RAB28, RAB29, RAB2A, RAB2B, RAB31, RAB32, RAB33A, RAB33B, RAB35, RAB37, RAB38,
RAB39A, RAB39B, RAB3B, RAB42, RAB4A, RAB4B, RAB5A, RAB5B, RAB5C, RAB6A, RAB7A, RAB8A, RAB8B, RAB9A, RAB9B, RABL3, RABL6, RAC1, RAC2, RAC3, RALA, RALB, RAN, RANBP17, RAP1A,
RAP1B, RAP1BL, RAP2A, RAP2B, RAP2C, RAPGEF2, RASEF, RASL12, REM1, REM2, RERG, RHEBL1, RHEBP1, RHOA, RHOB, RHOBTB1, RHOBTB2, RHOC, RHOD, RHOF, RHOG, RHOH, RHOJ, RHOQ, RHOT1,
RHOT2, RHOU, RHOV, RIGI, RIT1, RIT2, RND1, RND2, RND3, RNF112, RRAD, RRAGA, RRAGB, RRAGC, RRAGD, RRAS, RRAS2, SCG5, SEPHS1, SEPTIN12, SEPTIN4, SEPTIN6, SLC19A1, SRP54, STING1,
TGM2, THG1L, TRIM23, TSR1, TUBA1A, TUBA1B, TUBA1C, TUBA3C, TUBA3D, TUBA3E, TUBA4A, TUBA4B, TUBA8, TUBAL3, TUBB1, TUBB2A, TUBB2B, TUBB3, TUBB4A, TUBB4B, TUBB6, TUBB8, TUBB8B, TUBD1, TUBE1,
TUBG1, TUBG2

Gene list: guanyl ribonucleotide binding
Interacting selectively and non-covalently with a guanyl ribonucleotide, any compound consisting of guanosine esterified with (ortho)phosphate or an oligophosphate at any hydroxyl group on the ribose moiety. (Gene Ontology, GO_0032561)
Link: http://amigo.geneontology.org/amigo/term/GO:0032561
